# dlx

Organism: Homo sapiens
Source: Harmonizome dataset GeneRIF Biological Term Annotations
Set type: biological term
Association: gene-biological term associations from literature-supported statements describing functions of genes
Measurement: association by literature curation

Genes (9):
EMX1, DLX2, DLX6, ARX, DLX5, DLX1, DLX3, TP63, TFAP2C
